# URSODIOL

Organism: Homo sapiens
Source: Harmonizome dataset DGIdb Drug Targets 2026
Set type: drug
Association: protein-drug associations by data aggregation and curation
Measurement: association by data aggregation

Genes (17):
- MGAT5 (alpha-1,6-mannosylglycoprotein 6-beta-N-acetylglucosaminyltransferase)
- AKR1C2 (aldo-keto reductase family 1 member C2)
- BLVRA (biliverdin reductase A)
- SLC23A2 (solute carrier family 23 member 2)
- CYP27A1 (cytochrome P450 family 27 subfamily A member 1)
- SOAT1 (sterol O-acyltransferase 1)
- GPBAR1 (G protein-coupled bile acid receptor 1)
- FOS (Fos proto-oncogene, AP-1 transcription factor subunit)
- SLC10A1 (solute carrier family 10 member 1)
- E2F1 (E2F transcription factor 1)
- GGT1 (gamma-glutamyltransferase 1)
- IFNG (interferon gamma)
- BCL2 (BCL2 apoptosis regulator)
- NR1H4 (nuclear receptor subfamily 1 group H member 4)
- NR3C1 (nuclear receptor subfamily 3 group C member 1)
- MAPK1 (mitogen-activated protein kinase 1)
- TP53 (tumor protein p53)

Link: https://dgidb.org/results?searchType=drug&searchTerms=URSODIOL
